# metal resistance: increased (cobalt(2+))

Organism: Candida albicans SC5314
Source: Candida Genome Database phenotype annotations

Genes whose perturbation gives this phenotype (1):
- RAS2 (Ras2p): null, homozygous diploid, classical genetics PMID:19788542

Parent terms: is a metal resistance: increased
